PMC3470785-NIHMS377161-supplement-12.pdf-114-GATA4 GATA4
Homo sapiens, Enrichr library Rummagene transcription factors

Study: PMC3470785
Set type: gene sets mined from supplementary tables of open-access papers
Resource: https://rummagene.com/

Genes (30):
ABHD2 AQP9 AVIL BPI CORO2A CR2 CSRP3 ETFDH EXOG FXN GEMIN4 GLS2 GSPT2 HAPLN1 HOXD4 KATNA1 KCTD17 LAMP3 MSX2 PCP4 RPP38 RRAGB RUNX1T1 STEAP1 STEAP1B
STRN TAGLN TYK2 VAV2 WDR76
